Disease: hypohidrotic ectodermal dysplasia
Species: Homo sapiens
Database: Rat Genome Database disease ontology annotations
Description: An ectodermal dysplasia that is characterized by malformation of ectodermal (skin, hair, teeth and sweat glands) structures including hypotrichosis (sparseness of scalp and body hair), hypohidrosis (reduced ability to sweat), and hypodontia (congenital absence of teeth).
Identifier: DOID:14793
Parent terms: is a hypohidrosis; is a anodontia; is a ectodermal dysplasia; is a hypotrichosis
Child terms with annotated genes: ectodermal dysplasia and immune deficiency (2); ectodermal dysplasia 15 (1); ectodermal dysplasia 12 (1); ectodermal dysplasia 11A (1); ectodermal dysplasia 11B (1); ectodermal dysplasia 10A (2); ectodermal dysplasia 1 (1); ectodermal dysplasia 10B (2); Ectodermal dysplasia 17 with or without limb malformations (1)
Evidence codes: IAGP association of genotype and phenotype; ISO sequence orthology; ISS sequence or structural similarity

Genes annotated directly (4):
- EDA (ectodysplasin A): ISO PMID:31028034; ISS from MouseDO
- EDAR (ectodysplasin A receptor): ISS from MouseDO
- EDARADD (EDAR associated via death domain): IAGP from ClinVar; IAGP from ClinVar PMID:20222921; IAGP from ClinVar PMID:25741868; 2 more
- TRAF6 (TNF receptor associated factor 6): ISS from MouseDO

Further genes annotated to more specific terms (5):
CST6, IKBKG, KDF1, LEF1, NFKBIA
